microRNA set: Immature conventional dendritic cell
Species: Homo sapiens
Database: miEAA, Published cell specific mature

microRNAs (1):
- hsa-miR-132-3p
